Organism: Homo sapiens
Source: miEAA, NPInter precursor

microRNAs (2):
hsa-mir-24-1, hsa-mir-4526

microRNA set: LINC00324
